FCERI mediated MAPK activation
Rattus norvegicus, Reactome, Enrichment Map gene sets

Identifier: R-RNO-2871796.1
Note: members projected from human orthologs

Genes (122):
- ENSRNOG00000065675
- AABR07060971.1
- ENSRNOG00000063707
- ENSRNOG00000068499
- ENSRNOG00000064041
- ENSRNOG00000063340
- ENSRNOG00000066380
- ENSRNOG00000068381
- ENSRNOG00000066406
- Map2k4 (mitogen activated protein kinase kinase 4)
- Sos1 (SOS Ras/Rac guanine nucleotide exchange factor 1)
- Pak1 (p21 (RAC1) activated kinase 1)
- ENSRNOG00000066203
- ENSRNOG00000069940
- Mapk8 (mitogen-activated protein kinase 8)
- ENSRNOG00000062853
- AABR07065813.1
- Igkv2-112l1 (immunoglobulin kappa variable 2-112 like 1)
- ENSRNOG00000066926
- ENSRNOG00000070247
- ENSRNOG00000064085
- Ighl4 (immunoglobulin heavy chain like 4)
- AABR07065782.1
- ENSRNOG00000065690
- Mapk3 (mitogen activated protein kinase 3)
- ENSRNOG00000067679
- ENSRNOG00000069193
- ENSRNOG00000066431
- Plcg2 (phospholipase C, gamma 2)
- ENSRNOG00000067883
- Hras (HRas proto-oncogene, GTPase)
- ENSRNOG00000063550
- ENSRNOG00000068055
- ENSRNOG00000065855
- ENSRNOG00000069828
- ENSRNOG00000064245
- Jun (Jun proto-oncogene, AP-1 transcription factor subunit)
- Map2k7 (mitogen activated protein kinase kinase 7)
- Plcg1 (phospholipase C, gamma 1)
- ENSRNOG00000066971
- Igkvl10 (immunoglobulin kappa variable like 10)
- Map3k1 (mitogen-activated protein kinase kinase kinase 1)
- Rac1 (Rac family small GTPase 1)
- ENSRNOG00000070091
- ENSRNOG00000062915
- AABR07065812.2
- ENSRNOG00000063422
- Iglc1 (immunoglobulin lambda constant 1)
- Mapk1 (mitogen activated protein kinase 1)
- Nras (NRAS proto-oncogene, GTPase)
- ENSRNOG00000069901
- ENSRNOG00000067273
- AABR07034730.2
- ENSRNOG00000070244
- ENSRNOG00000062682
- ENSRNOG00000064061
- ENSRNOG00000064582
- Grap2 (GRB2-related adaptor protein 2)
- ENSRNOG00000063329
- Igkv8-30l1 (immunoglobulin kappa chain variable 8-30 like 1)
- ENSRNOG00000065181
- ENSRNOG00000063791
- Lat (linker for activation of T cells)
- ENSRNOG00000065406
- ENSRNOG00000070192
- Igll1 (immunoglobulin lambda-like polypeptide 1)
- Shc1 (SHC adaptor protein 1)
- ENSRNOG00000070812
- ENSRNOG00000062324
- Lcp2 (lymphocyte cytosolic protein 2)
- ENSRNOG00000067603
- AABR07065808.1
- ENSRNOG00000067025
- ENSRNOG00000065670
- ENSRNOG00000066922
- Grb2 (growth factor receptor bound protein 2)
- Igkvl13 (immunoglobulin kappa variable like 13)
- ENSRNOG00000070816
- Mapk9 (mitogen-activated protein kinase 9)
- ENSRNOG00000063341
- Syk (spleen associated tyrosine kinase)
- ENSRNOG00000066814
- Igkvl-ps6 (immunoglobulin kappa variable like, pseudogene 6)
- ENSRNOG00000067010
- AABR07061001.1
- ENSRNOG00000070832
- Vav2 (vav guanine nucleotide exchange factor 2)
- ENSRNOG00000065237
- Vav1 (vav guanine nucleotide exchange factor 1)
- ENSRNOG00000062762
- ENSRNOG00000064481
- ENSRNOG00000068847
- Igkvl12 (immunoglobulin kappa variable like 12)
- ENSRNOG00000069427
- ENSRNOG00000063148
- ENSRNOG00000067643
- ENSRNOG00000067516
- ENSRNOG00000065160
- ENSRNOG00000066812
- Mapk10 (mitogen activated protein kinase 10)
- ENSRNOG00000066010
- ENSRNOG00000069766
- ENSRNOG00000070986
- ENSRNOG00000065629
- ENSRNOG00000069491
- Kras (KRAS proto-oncogene, GTPase)
- Fos (Fos proto-oncogene, AP-1 transcription factor subunit)
- ENSRNOG00000066072
- ENSRNOG00000066904
- ENSRNOG00000068059
- Lyn (LYN proto-oncogene, Src family tyrosine kinase)
- ENSRNOG00000066785
- ENSRNOG00000063572
- Vav3 (vav guanine nucleotide exchange factor 3)
- Pak2 (p21 (RAC1) activated kinase 2)
- ENSRNOG00000070810
- ENSRNOG00000062976
- ENSRNOG00000067233
- ENSRNOG00000071091
- ENSRNOG00000065564
- ENSRNOG00000071049
- ENSRNOG00000070933
